Organism: Mus musculus
Source: Alliance of Genome Resources curated wild-type expression (part 4 of 9)
Aspect: anatomical structure
Further genes annotated only to more specific terms: 3176

Genes expressed here, continued:
- Fkbp7: (TS19, RNA in situ) PMID:16602821; (TS23, RNA in situ) PMID:16602821
- Fktn (fukutin): (TS19, RNA in situ) PMID:16602821; (TS19, RNA in situ) PMID:12408965; 1 more
- Fli1: (TS22, RNA in situ) PMID:12466854
- Flot1: (TS22, RNA in situ) PMID:14681479
- Flrt1: (TS18, RNA in situ) PMID:16872596
- Flrt2: (TS23, RNA in situ) PMID:16602821; (TS19, RNA in situ) PMID:16602821
- Flrt3: (TS17, RNA in situ) PMID:16872596; (TS18, RNA in situ) PMID:16872596
- Flt1: (TS24, RT-PCR) PMID:26646502; (TS20, RT-PCR) PMID:26646502; 4 more
- Flt3: (TS23, RNA in situ) PMID:16602821
- Flt3l: (TS19, RNA in situ) PMID:16602821; (TS23, RNA in situ) PMID:16602821
- Flt4: (TS19, RNA in situ) PMID:16602821; (TS23, RNA in situ) PMID:16602821
- Flvcr2: (TS22, RNA in situ) PMID:20206334
- Flywch1: (TS23, RNA in situ) PMID:21267068
- Fmn2: (TS17, RNA in situ) PMID:10781961
- Fmo3: (TS23, RNA in situ) PMID:16602821; (TS19, RNA in situ) PMID:16602821
- Fmod: (TS23, RNA in situ) PMID:16602821; (TS19, RNA in situ) PMID:16602821
- Fmr1: (TS21, RNA in situ) PMID:16033648; (TS23, RNA in situ) PMID:16602821; 2 more
- Fn1 (fibronectin 1): (TS17, immunohistochemistry) PMID:32258033
- Fnbp1: (TS23, RNA in situ) PMID:21267068
- Fnbp1l: (TS23, RNA in situ) PMID:21267068
- Fndc4: (TS19, RNA in situ) PMID:12384288; (TS17, RNA in situ) PMID:12384288
- Fos: (TS21, RNA in situ) PMID:15618518; (TS27, RNA in situ) PMID:15618518
- Fosb: (TS27, RNA in situ) PMID:15618518
- Foxa1: (TS21, RNA in situ) PMID:15618518; (TS18, RNA in situ) PMID:15618518; 6 more
- Foxa2: (TS27, RNA in situ) PMID:15618518; (TS17, knock-in reporter) PMID:8069910; 7 more
- Foxa3 (forkhead box A3): (TS19, RNA in situ) PMID:16602821; (TS23, RNA in situ) PMID:16602821
- Foxb1: (TS21, RNA in situ) PMID:15618518; (TS27, RNA in situ) PMID:15618518; 5 more
- Foxb2: (TS22, RNA in situ) PMID:14681479; (TS19, RNA in situ) PMID:8861101
- Foxc1: (TS17, RNA in situ) PMID:20059953; (TS19, RNA in situ) PMID:20059953
- Foxc2: (TS19, RNA in situ) PMID:16602821
- Foxd1: (TS23, RNA in situ) PMID:16602821; (TS19, RNA in situ) PMID:16602821
- Foxd2: (TS21, RNA in situ) PMID:15618518
- Foxd3: (TS27, RNA in situ) PMID:15618518; (TS23, RNA in situ) PMID:16602821; 3 more
- Foxd4: (TS27, RNA in situ) PMID:15618518; (TS21, RNA in situ) PMID:15618518
- Foxe3: (TS22, RNA in situ) PMID:14681479
- Foxf2 (forkhead box F2): (TS17, RNA in situ) PMID:14745957
- Foxg1: (TS27, RNA in situ) PMID:15618518
- Foxi1: (TS22, RNA in situ) PMID:14681479
- Foxj1: (TS21, RNA in situ) PMID:15618518; (TS18, RNA in situ) PMID:15618518; 3 more
- Foxj2: (TS23, RNA in situ) PMID:16602821; (TS22, RNA in situ) PMID:14681479; 1 more
- Foxj3: (TS19, RNA in situ) PMID:15366017
- Foxk1: (TS19, RNA in situ) PMID:16602821; (TS27, RNA in situ) PMID:15618518; 1 more
- Foxl1: (TS27, RNA in situ) PMID:15618518
- Foxm1: (TS21, RNA in situ) PMID:15618518; (TS19, RNA in situ) PMID:16602821; 2 more
- Foxn1: (TS19, RNA in situ) PMID:16602821; (TS23, RNA in situ) PMID:16602821
- Foxn3: (TS21, RNA in situ) PMID:15618518
- Foxn4: (TS23, RNA in situ) PMID:16602821; (TS21, RNA in situ) PMID:15618518; 4 more
- Foxo1: (TS19, RNA in situ) PMID:16602821; (TS27, RNA in situ) PMID:15618518; 2 more
- Foxo3: (TS23, RNA in situ) PMID:16602821; (TS19, RNA in situ) PMID:16602821
- Foxo4: (TS21, RNA in situ) PMID:15618518; (TS19, RNA in situ) PMID:16602821; 1 more
- Foxo6: (TS20, RNA in situ) PMID:16326148
- Foxp1: (TS21, RNA in situ) PMID:12711548
- Foxp2: (TS27, RNA in situ) PMID:15618518; (TS22, immunohistochemistry) PMID:30697732; 4 more
- Foxp3: (TS23, RNA in situ) PMID:16602821; (TS19, RNA in situ) PMID:16602821
- Foxp4: (TS27, RNA in situ) PMID:15618518; (TS19, RNA in situ) PMID:16602821; 3 more
- Foxq1: (TS21, RNA in situ) PMID:15618518; (TS27, RNA in situ) PMID:15618518
- Frat2: (TS22, RNA in situ) PMID:14681479
- Frs2: (TS17, RNA in situ) PMID:11335123
- Frs3: (TS17, RNA in situ) PMID:11335123
- Frzb: (TS22, RNA in situ) PMID:14681479
- Fscn1: (TS22, RNA in situ) PMID:15465486; (TS20, RNA in situ) PMID:15465486; 1 more
- Fst: (TS17, RNA in situ) PMID:7821227; (TS20, RNA in situ) PMID:7821227
- Fstl1: (TS17, RNA in situ) PMID:19595790
- Fstl5: (TS19, RNA in situ) PMID:16602821; (TS23, RNA in situ) PMID:16602821
- Ftcd: (TS22, RNA in situ) PMID:14681479
- Fth1: (TS23, RNA in situ) PMID:16602821; (TS19, RNA in situ) PMID:16602821; 1 more
- Ftsj3: (TS23, RNA in situ) PMID:16602821; (TS19, RNA in situ) PMID:16602821
- Fubp1: (TS23, RNA in situ) PMID:16602821; (TS21, RNA in situ) PMID:16033648; 3 more
- Fubp3: (TS22, RNA in situ) PMID:14681479
- Fuca1: (TS22, RNA in situ) PMID:14681479
- Fuca2: (TS22, RNA in situ) PMID:14681479
- Fus (fused in sarcoma): (TS27, RNA in situ) PMID:16033648; (TS19, RNA in situ) PMID:20059953; 2 more
- Fxn: (TS24, RNA in situ) PMID:9331900
- Fxr1: (TS27, RNA in situ) PMID:16033648; (TS21, RNA in situ) PMID:16033648
- Fxr2: (TS27, RNA in situ) PMID:16033648; (TS21, RNA in situ) PMID:16033648
- Fyco1: (TS23, RNA in situ) PMID:16602821
- Fyn: (TS22, RNA in situ) PMID:14681479
- Fzd1: (TS19, RNA in situ) PMID:18364260; (TS20, RNA in situ) PMID:17582687; 2 more
- Fzd10: (TS22, RNA in situ) PMID:28126591; (TS22, RNA in situ) PMID:14681479; 7 more
- Fzd2: (TS17, RNA in situ) PMID:17582687; (TS22, RNA in situ) PMID:14681479; 1 more
- Fzd3: (TS20, RNA in situ) PMID:17582687; (TS19, RNA in situ) PMID:18364260; 2 more
- Fzd4: (TS22, RNA in situ) PMID:14681479
- Fzd6: (TS20, RNA in situ) PMID:17582687; (TS19, RNA in situ) PMID:18364260; 2 more
- Fzd7: (TS17, RNA in situ) PMID:17582687; (TS17, RNA in situ) PMID:10559494; 2 more
- Fzd8: (TS22, RNA in situ) PMID:14681479; (TS20, RNA in situ) PMID:17582687; 1 more
- Fzd9: (TS19, RNA in situ) PMID:18364260; (TS19, RNA in situ) PMID:10198163; 2 more
- G3bp1: (TS27, RNA in situ) PMID:16033648; (TS21, RNA in situ) PMID:16033648; 1 more
- G3bp2: (TS27, RNA in situ) PMID:16033648; (TS21, RNA in situ) PMID:16033648
- Gaa (glucosidase, alpha, acid): (TS23, RNA in situ) PMID:16602821; (TS22, RNA in situ) PMID:14681479; 1 more
- Gabbr1: (TS23, RNA in situ) PMID:16602821; (TS19, RNA in situ) PMID:16602821
- Gabpa (GA repeat binding protein, alpha): (TS17, RNA in situ) PMID:15656975; (TS27, RNA in situ) PMID:15618518; 5 more
- Gabpb1: (TS28, RT-PCR) PMID:15656975; (TS28, northern) PMID:15656975; 1 more
- Gabra1 (gamma-aminobutyric acid type A receptor subunit alpha 1): (TS23, RNA in situ) PMID:16602821
- Gabra6 (gamma-aminobutyric acid type A receptor subunit alpha 6): (TS23, RNA in situ) PMID:16602821; (TS19, RNA in situ) PMID:16602821
- Gabrb1: (TS22, RNA in situ) PMID:14681479
- Gabrb2: (TS23, RNA in situ) PMID:16602821; (TS19, RNA in situ) PMID:16602821; 1 more
- Gabre (gamma-aminobutyric acid (GABA) A receptor, subunit epsilon): (TS22, RNA in situ) PMID:14681479
- Gabrg1: (TS19, RNA in situ) PMID:16602821; (TS23, RNA in situ) PMID:16602821
- Gabrg2: (TS19, RNA in situ) PMID:16602821; (TS23, RNA in situ) PMID:21267068; 1 more
- Gabrr2: (TS23, RNA in situ) PMID:16602821; (TS19, RNA in situ) PMID:16602821
- Gabrr3: (TS19, RNA in situ) PMID:16602821; (TS23, RNA in situ) PMID:16602821
- Gad1: (TS19, knock-in reporter) PMID:17492625; (TS17, RNA in situ) PMID:10931484; 7 more
- Gad2: (TS22, RNA in situ) PMID:14681479; (TS17, RNA in situ) PMID:10931484
- Gadd45g: (TS17, RNA in situ) PMID:21843656; (TS22, RNA in situ) PMID:14681479
- Gak (cyclin G associated kinase): (TS19, RNA in situ) PMID:16602821; (TS23, RNA in situ) PMID:16602821
- Gal: (TS19, RNA in situ) PMID:16602821; (TS23, RNA in situ) PMID:16602821
- Galk1: (TS22, RNA in situ) PMID:14681479
- Galk2: (TS22, RNA in situ) PMID:14681479
- Galnt1: (TS22, RNA in situ) PMID:14681479; (TS22, RNA in situ) PMID:11278534; 2 more
- Galnt10: (TS22, RNA in situ) PMID:11278534; (TS22, RNA in situ) PMID:14681479
- Galnt13: (TS22, RNA in situ) PMID:14681479
- Galnt14: (TS23, RNA in situ) PMID:21267068; (TS22, RNA in situ) PMID:14681479
- Galnt16: (TS22, RNA in situ) PMID:14681479
- Galnt17: (TS23, RNA in situ) PMID:21267068; (TS22, RNA in situ) PMID:14681479
- Galnt18: (TS22, RNA in situ) PMID:14681479
- Galnt3: (TS22, RNA in situ) PMID:14681479
- Galnt5: (TS19, RNA in situ) PMID:16602821; (TS23, RNA in situ) PMID:16602821
- Galnt9: (TS22, RNA in situ) PMID:14681479
- Galntl6: (TS22, RNA in situ) PMID:14681479
- Ganab (alpha glucosidase 2 alpha neutral subunit): (TS22, RNA in situ) PMID:14681479
- Gap43: (TS17, RNA in situ) PMID:12106019; (TS17, immunohistochemistry) PMID:12106019; 2 more
- Gapdh: (TS22, RNA in situ) PMID:14681479
- Gars1: (TS22, RNA in situ) PMID:14681479
- Gart (phosphoribosylglycinamide formyltransferase): (TS22, RNA in situ) PMID:14681479
- Gas1: (TS17, RNA in situ) PMID:11356029; (TS21, immunohistochemistry) PMID:11356029; 5 more
- Gas5: (TS22, RNA in situ) PMID:14681479
- Gata1: (TS22, RNA in situ) PMID:14681479
- Gata2: (TS17, RNA in situ) PMID:10357893; (TS17, RNA in situ) PMID:20652952; 6 more
- Gata3 (GATA binding protein 3): (TS21, RNA in situ) PMID:15618518; (TS20, immunohistochemistry) PMID:18586225; 7 more
- Gata6: (TS19, RNA in situ) PMID:16602821; (TS23, RNA in situ) PMID:16602821
- Gba1: (TS22, RNA in situ) PMID:14681479
- Gbgt1: (TS22, RNA in situ) PMID:14681479
- Gbp2: (TS22, RNA in situ) PMID:14681479
- Gbx1: (TS17, RNA in situ) PMID:14745958
- Gbx2: (TS20, RNA in situ) PMID:7687285; (TS19, RNA in situ) PMID:15163631; 11 more
- Gcat: (TS22, RNA in situ) PMID:14681479
- Gch1: (TS22, RNA in situ) PMID:14681479
- Gck (glucokinase): (TS22, RNA in situ) PMID:14681479
- Gcm2: (TS19, RNA in situ) PMID:16602821; (TS23, RNA in situ) PMID:16602821
- Gcnt1: (TS22, RNA in situ) PMID:14681479
- Gcnt2: (TS22, RNA in situ) PMID:14681479
- Gcsh: (TS22, RNA in situ) PMID:14681479
- Gdf11: (TS28, RNA in situ) PMID:10072786
- Gdf7: (TS17, RNA in situ) PMID:15975937; (TS20, RNA in situ) PMID:15975937; 1 more
- Gdi2: (TS22, RNA in situ) PMID:14681479
- Gdnf: (TS19, RNA in situ) PMID:16602821; (TS23, RNA in situ) PMID:16602821
- Gemin2: (TS23, RNA in situ) PMID:16602821; (TS19, RNA in situ) PMID:16602821; 1 more
- Get1 (guided entry of tail-anchored proteins factor 1): (TS22, RNA in situ) PMID:12466854
- Gfap: (TS27, immunohistochemistry) PMID:23285135; (TS19, RNA in situ) PMID:16602821; 3 more
- Gfi1: (TS20, RNA in situ) PMID:12441305
- Gfpt1: (TS22, RNA in situ) PMID:14681479
- Ggnbp2: (TS21, RNA in situ) PMID:15618518
- Ggt7: (TS23, RNA in situ) PMID:21267068; (TS22, RNA in situ) PMID:14681479
- Ghitm (growth hormone inducible transmembrane protein): (TS22, RNA in situ) PMID:14681479
- Ghr (growth hormone receptor): (TS23, RNA in situ) PMID:16602821; (TS19, RNA in situ) PMID:16602821
- Ghrh: (TS22, RNA in situ) PMID:14681479
- Ghrl (ghrelin): (TS22, RNA in situ) PMID:14681479
- Gins1: (TS22, RNA in situ) PMID:14681479
- Gja1: (TS22, RNA in situ) PMID:14681479
- Gja4: (TS19, RNA in situ) PMID:16602821; (TS23, RNA in situ) PMID:16602821
- Glb1: (TS22, RNA in situ) PMID:14681479
- Glce: (TS19, RNA in situ) PMID:16602821; (TS23, RNA in situ) PMID:16602821
- Gldc: (TS19, RNA in situ) PMID:16602821; (TS22, RNA in situ) PMID:14681479; 1 more
- Gle1: (TS21, RNA in situ) PMID:16033648
- Gli1: (TS19, RNA in situ) PMID:16602821; (TS22, RT-PCR) PMID:19487286; 2 more
- Gli2: (TS19, RNA in situ) PMID:16602821; (TS17, RNA in situ) PMID:17026983; 3 more
- Gli3: (TS17, RNA in situ) PMID:15618518; (TS17, RNA in situ) PMID:22234993; 10 more
- Glis1: (TS21, RNA in situ) PMID:15618518
- Glis2: (TS17, RNA in situ) PMID:11262234
- Glo1: (TS23, RNA in situ) PMID:16602821; (TS19, RNA in situ) PMID:16602821
- Glrb: (TS22, RNA in situ) PMID:14681479
- Glrx2: (TS22, RNA in situ) PMID:14681479
- Gls: (TS22, RNA in situ) PMID:14681479
- Glud1: (TS19, RNA in situ) PMID:16602821; (TS23, RNA in situ) PMID:16602821; 1 more
- Glul: (TS22, RNA in situ) PMID:14681479
- Glycam1: (TS19, RNA in situ) PMID:16602821; (TS23, RNA in situ) PMID:16602821
- Gm10413 (predicted gene 10413): (TS23, RNA in situ) PMID:21267068
- Gm16434: (TS23, RNA in situ) PMID:21267068
- Gm20186: (TS22, RNA in situ) PMID:14681479
- Gm3012: (TS23, RNA in situ) PMID:21267068
- Gm3099: (TS23, RNA in situ) PMID:21267068
- Gm4129: (TS23, RNA in situ) PMID:16602821
- Gm5795: (TS23, RNA in situ) PMID:21267068
- Gm6676 (predicted gene 6676): (TS23, RNA in situ) PMID:21267068
- Gmppa: (TS19, RNA in situ) PMID:16602821; (TS23, RNA in situ) PMID:16602821
- Gmppb: (TS22, RNA in situ) PMID:14681479
- Gmpr (guanosine monophosphate reductase): (TS22, RNA in situ) PMID:14681479
- Gmpr2: (TS22, RNA in situ) PMID:14681479
- Gmps: (TS22, RNA in situ) PMID:14681479
- Gna12: (TS23, RNA in situ) PMID:16602821; (TS19, RNA in situ) PMID:16602821
- Gna13: (TS17, RNA in situ) PMID:18924241; (TS23, RNA in situ) PMID:16602821; 1 more
- Gnai2: (TS22, RNA in situ) PMID:14681479
- Gnao1: (TS22, RNA in situ) PMID:14681479
- Gnaq: (TS23, RNA in situ) PMID:16602821; (TS19, RNA in situ) PMID:16602821
- Gnas: (TS23, RNA in situ) PMID:16602821; (TS19, RNA in situ) PMID:16602821
- Gne: (TS22, RNA in situ) PMID:14681479
- Gng7: (TS23, RNA in situ) PMID:16602821; (TS19, RNA in situ) PMID:16602821
- Gnpat: (TS22, RNA in situ) PMID:14681479
- Gnpnat1: (TS22, RNA in situ) PMID:14681479
- Gns: (TS22, RNA in situ) PMID:14681479
- Golga4: (TS22, RNA in situ) PMID:14681479
- Got1: (TS22, RNA in situ) PMID:14681479
- Got2: (TS22, RNA in situ) PMID:14681479
- Gp1bb: (TS23, RNA in situ) PMID:16602821; (TS19, RNA in situ) PMID:16602821
- Gpam: (TS22, RNA in situ) PMID:14681479
- Gpank1: (TS27, RNA in situ) PMID:16033648; (TS21, RNA in situ) PMID:16033648
- Gpatch1: (TS21, RNA in situ) PMID:16033648; (TS27, RNA in situ) PMID:16033648
- Gpatch4: (TS27, RNA in situ) PMID:16033648; (TS21, RNA in situ) PMID:16033648
- Gpc2 (glypican 2 cerebroglycan): (TS17, immunohistochemistry) PMID:12761845
- Gpc4 (glypican 4): (TS17, immunohistochemistry) PMID:12761845; (TS21, RNA in situ) PMID:7657705
- Gpc6: (TS19, RNA in situ) PMID:10480909
- Gpd1: (TS22, RNA in situ) PMID:14681479
- Gpd2: (TS22, RNA in situ) PMID:14681479
- Gphn: (TS19, RNA in situ) PMID:16602821; (TS23, RNA in situ) PMID:16602821
- Gpi1: (TS17, RNA in situ) PMID:18537943; (TS22, RNA in situ) PMID:14681479
- Gpld1: (TS22, RNA in situ) PMID:14681479
- Gpr101: (TS22, RNA in situ) PMID:14681479
- Gpr12: (TS28, RNA in situ) PMID:12574419
- Gpr151: (TS22, RNA in situ) PMID:15111018
- Gpr158 (G protein-coupled receptor 158): (TS19, RNA in situ) PMID:16602821; (TS23, RNA in situ) PMID:16602821
- Gpr161: (TS20, RNA in situ) PMID:23332756; (TS17, RNA in situ) PMID:23332756
- Gpr183: (TS19, RNA in situ) PMID:16602821; (TS23, RNA in situ) PMID:16602821
- Gpr37: (TS19, RNA in situ) PMID:16602821; (TS23, RNA in situ) PMID:16602821
- Gpr50: (TS21, RT-PCR) PMID:22860215
- Gpr6: (TS19, RNA in situ) PMID:16602821; (TS23, RNA in situ) PMID:16602821
- Gpr85: (TS17, RNA in situ) PMID:15018813
- Gpr88: (TS22, RNA in situ) PMID:14681479
- Gprin1: (TS28, RNA in situ) PMID:18729205; (TS23, RNA in situ) PMID:18729205; 1 more
- Gpt: (TS22, RNA in situ) PMID:14681479
- Gpt2: (TS22, RNA in situ) PMID:14681479
- Gpx1: (TS17, RNA in situ) PMID:15789223; (TS22, RNA in situ) PMID:14681479
- Gpx2: (TS19, RNA in situ) PMID:21323725; (TS20, RNA in situ) PMID:21323725
- Gpx3: (TS19, RNA in situ) PMID:21948268; (TS22, RNA in situ) PMID:14681479; 1 more
- Gpx6 (glutathione peroxidase 6): (TS22, RNA in situ) PMID:14681479
- Gpx8: (TS22, RNA in situ) PMID:14681479
- Grem2: (TS17, knock-in reporter) PMID:9639362
- Grhl1: (TS23, RNA in situ) PMID:16602821; (TS19, RNA in situ) PMID:16602821
- Gria1: (TS22, RNA in situ) PMID:14681479
- Gria2 (glutamate receptor, ionotropic, AMPA2 (alpha 2)): (TS19, RNA in situ) PMID:16602821; (TS23, RNA in situ) PMID:16602821
- Grid1: (TS23, RNA in situ) PMID:16602821
- Grik1 (glutamate receptor, ionotropic, kainate 1): (TS22, RNA in situ) PMID:14681479
- Grik5: (TS23, RNA in situ) PMID:21267068
- Grin1: (TS19, RNA in situ) PMID:16602821; (TS22, RNA in situ) PMID:14681479; 1 more
- Grin2a: (TS19, RNA in situ) PMID:16602821; (TS23, RNA in situ) PMID:16602821
- Grin2b: (TS19, RNA in situ) PMID:16602821; (TS23, RNA in situ) PMID:16602821
- Grin2c: (TS23, RNA in situ) PMID:16602821
- Grin3b: (TS23, RNA in situ) PMID:16602821; (TS19, RNA in situ) PMID:16602821
- Grk2: (TS19, RNA in situ) PMID:16602821; (TS23, RNA in situ) PMID:16602821
- Grk3: (TS19, RNA in situ) PMID:16602821; (TS23, RNA in situ) PMID:16602821
- Grm1: (TS23, RNA in situ) PMID:16602821; (TS19, RNA in situ) PMID:16602821; 1 more
- Grm3 (glutamate receptor, metabotropic 3): (TS19, RNA in situ) PMID:16602821; (TS22, RNA in situ) PMID:14681479; 2 more
- Grm4: (TS19, RNA in situ) PMID:16602821; (TS23, RNA in situ) PMID:16602821
- Grm5: (TS19, RNA in situ) PMID:16602821; (TS23, RNA in situ) PMID:16602821
- Grm8: (TS23, RNA in situ) PMID:16602821; (TS19, RNA in situ) PMID:16602821; 1 more
- Grn: (TS23, immunohistochemistry) PMID:20737593
- Grp (gastrin releasing peptide): (TS22, RNA in situ) PMID:14681479
- Grsf1: (TS21, RNA in situ) PMID:16033648; (TS27, RNA in situ) PMID:16033648
- Grtp1: (TS23, RNA in situ) PMID:16602821; (TS19, RNA in situ) PMID:16602821
- Gsc2: (TS17, RNA in situ) PMID:9700206; (TS19, RNA in situ) PMID:9811927; 3 more
- Gsk3a: (TS23, RNA in situ) PMID:16602821; (TS19, RNA in situ) PMID:16602821
- Gsk3b: (TS19, RNA in situ) PMID:16602821; (TS23, RNA in situ) PMID:16602821
- Gsn: (TS22, RNA in situ) PMID:14681479; (TS19, RNA in situ) PMID:16602821; 1 more
- Gss: (TS22, RNA in situ) PMID:14681479
- Gsta4: (TS22, RNA in situ) PMID:14681479
- Gstm1 (glutathione S-transferase, mu 1): (TS22, RNA in situ) PMID:14681479
- Gstm2: (TS22, RNA in situ) PMID:14681479; (TS23, RNA in situ) PMID:16602821; 1 more
- Gstm4: (TS22, RNA in situ) PMID:14681479
- Gstm5: (TS22, RNA in situ) PMID:14681479
- Gstm7: (TS23, RNA in situ) PMID:16602821; (TS22, RNA in situ) PMID:14681479; 1 more
- Gstp1: (TS19, RNA in situ) PMID:16602821; (TS23, RNA in situ) PMID:16602821; 1 more
- Gstp2: (TS22, RNA in situ) PMID:14681479
- Gstt1 (glutathione S-transferase, theta 1): (TS22, RNA in situ) PMID:14681479
- Gstz1: (TS22, RNA in situ) PMID:14681479
- Gsx1: (TS19, RNA in situ) PMID:8589431; (TS22, RNA in situ) PMID:14681479; 5 more
- Gsx2: (TS19, RNA in situ) PMID:7619729
- Gtf2e1: (TS22, RNA in situ) PMID:14681479
- Gtf2i: (TS27, RNA in situ) PMID:15618518; (TS21, RNA in situ) PMID:15618518
- Gtf2ird1: (TS20, RNA in situ) PMID:10861001; (TS19, immunohistochemistry) PMID:12971990; 7 more
- Gtf3c2: (TS22, RNA in situ) PMID:14681479
- Gtpbp2: (TS23, RNA in situ) PMID:16602821; (TS19, RNA in situ) PMID:16602821
- Guca1a: (TS19, RNA in situ) PMID:16602821; (TS23, RNA in situ) PMID:16602821
- Gucy1a1 (guanylate cyclase 1, soluble, alpha 1): (TS22, RNA in situ) PMID:14681479
- Gucy1b1: (TS22, RNA in situ) PMID:14681479
- Guk1: (TS22, RNA in situ) PMID:14681479
- Gusb (glucuronidase, beta): (TS22, RNA in situ) PMID:14681479
- Gyg1: (TS22, RNA in situ) PMID:14681479
- Gys1: (TS22, RNA in situ) PMID:14681479
- H13: (TS21, RNA in situ) PMID:12972007; (TS22, RNA in situ) PMID:12972007; 2 more
- H2-Aa: (TS23, RNA in situ) PMID:16602821; (TS19, RNA in situ) PMID:16602821
- H2bc4: (TS22, RNA in situ) PMID:14681479
- Habp4: (TS23, RNA in situ) PMID:16602821; (TS19, RNA in situ) PMID:16602821
- Hacd3: (TS23, RNA in situ) PMID:16602821; (TS19, RNA in situ) PMID:16602821
- Hacd4: (TS19, RNA in situ) PMID:16602821; (TS23, RNA in situ) PMID:16602821
- Hace1: (TS23, RNA in situ) PMID:16602821; (TS19, RNA in situ) PMID:16602821
- Hacl1: (TS23, RNA in situ) PMID:16602821; (TS19, RNA in situ) PMID:16602821
- Hadha: (TS22, RNA in situ) PMID:14681479
- Hagh: (TS22, RNA in situ) PMID:14681479
- Haghl: (TS22, RNA in situ) PMID:14681479
- Hand1: (TS22, RNA in situ) PMID:14681479
- Hap1: (TS25, RNA in situ) PMID:10713390; (TS23, RNA in situ) PMID:21267068; 2 more
- Hars1: (TS22, RNA in situ) PMID:14681479
- Has2: (TS22, RNA in situ) PMID:14681479
- Hat1: (TS23, RNA in situ) PMID:21267068
- Haus6: (TS22, RNA in situ) PMID:14681479
- Hbb-bs (hemoglobin, beta adult s chain): (TS19, RNA in situ) PMID:16602821; (TS23, RNA in situ) PMID:16602821
- Hc: (TS17, immunohistochemistry) PMID:23420882; (TS17, RNA in situ) PMID:23420882
- Hcfc2: (TS19, RNA in situ) PMID:16602821; (TS23, RNA in situ) PMID:16602821
- Hcn3: (TS23, RNA in situ) PMID:21267068
- Hcrt: (TS19, RNA in situ) PMID:16602821; (TS23, RNA in situ) PMID:16602821
- Hdac1: (TS21, RNA in situ) PMID:20979029; (TS19, RNA in situ) PMID:16602821; 3 more
- Hdac10: (TS19, RNA in situ) PMID:16602821; (TS23, RNA in situ) PMID:16602821
- Hdac2: (TS27, RNA in situ) PMID:15618518; (TS19, RNA in situ) PMID:20979029; 4 more
- Hdac3: (TS19, RNA in situ) PMID:20979029; (TS19, RNA in situ) PMID:16602821; 1 more
- Hdac5: (TS23, RNA in situ) PMID:16602821; (TS19, RNA in situ) PMID:16602821
- Hdac6 (histone deacetylase 6): (TS23, RNA in situ) PMID:16602821; (TS19, RNA in situ) PMID:16602821
- Hddc3 (HD domain containing 3): (TS19, RNA in situ) PMID:16602821; (TS23, RNA in situ) PMID:16602821
- Hdlbp: (TS21, RNA in situ) PMID:16033648
- Hecw1: (TS22, RNA in situ) PMID:14681479
- Hepacam: (TS22, RNA in situ) PMID:14681479
- Herc3: (TS19, RNA in situ) PMID:16602821; (TS23, RNA in situ) PMID:16602821
- Hes1: (TS23, RNA in situ) PMID:16602821; (TS20, RT-PCR) PMID:18499474; 1 more
- Hes3: (TS22, RNA in situ) PMID:14681479; (TS17, RNA in situ) PMID:15618518
- Hes5: (TS19, RNA in situ) PMID:28958789; (TS19, RNA in situ) PMID:16602821; 11 more
- Hes6: (TS19, RNA in situ) PMID:11044617; (TS19, RNA in situ) PMID:16602821; 5 more
- Hes7 (hes family bHLH transcription factor 7): (TS27, RNA in situ) PMID:15618518
- Hexb: (TS22, RNA in situ) PMID:14681479
- Hey1: (TS17, RNA in situ) PMID:15618518; (TS21, RNA in situ) PMID:15618518
- Heyl: (TS27, RNA in situ) PMID:15618518
- Hgd (homogentisate 1, 2-dioxygenase): (TS22, RNA in situ) PMID:14681479
- Hgf: (TS19, RNA in situ) PMID:16602821; (TS23, RNA in situ) PMID:16602821
- Hgh1: (TS23, RNA in situ) PMID:16602821; (TS19, RNA in situ) PMID:16602821
- Hgsnat: (TS23, RNA in situ) PMID:16602821; (TS19, RNA in situ) PMID:16602821
- Hhex (hematopoietically expressed homeobox): (TS23, RNA in situ) PMID:16602821; (TS19, RNA in situ) PMID:16602821; 1 more
- Hibadh: (TS19, RNA in situ) PMID:16602821
- Hif1a: (TS19, RNA in situ) PMID:16602821; (TS23, RNA in situ) PMID:16602821; 1 more
- Hinfp: (TS21, RNA in situ) PMID:15618518
- Hipk2 (homeodomain interacting protein kinase 2): (TS22, RNA in situ) PMID:14681479
- Hira: (TS19, RNA in situ) PMID:16602821; (TS23, RNA in situ) PMID:16602821
- Hivep1: (TS21, RNA in situ) PMID:15618518
- Hk1: (TS22, RNA in situ) PMID:14681479
- Hk2: (TS22, RNA in situ) PMID:14681479
- Hkdc1: (TS22, RNA in situ) PMID:14681479
- Hlf: (TS22, RNA in situ) PMID:14681479
- Hlx: (TS20, RNase protection) PMID:1672660
- Hmg20a: (TS27, RNA in situ) PMID:15618518; (TS21, RNA in situ) PMID:15618518
- Hmg20b: (TS21, RNA in situ) PMID:15618518
- Hmga2: (TS17, RNA in situ) PMID:20059953; (TS19, RNA in situ) PMID:20059953
- Hmgb1: (TS17, RNA in situ) PMID:8180479; (TS27, RNA in situ) PMID:15618518; 1 more
- Hmgb2: (TS27, RNA in situ) PMID:15618518; (TS19, RNA in situ) PMID:20059953; 2 more
- Hmgb3 (high mobility group box 3): (TS27, RNA in situ) PMID:15618518; (TS21, RNA in situ) PMID:15618518
- Hmgcll1: (TS22, RNA in situ) PMID:14681479
- Hmgcs1: (TS19, RNA in situ) PMID:20059953; (TS22, RNA in situ) PMID:14681479
- Hmgcs2: (TS22, RNA in situ) PMID:14681479
- Hmgn1 (high mobility group nucleosomal binding domain 1): (TS22, RNA in situ) PMID:12466854; (TS22, RNA in situ) PMID:14681479
- Hmgn2: (TS17, RNA in situ) PMID:20059953; (TS19, RNA in situ) PMID:20059953
- Hmox1: (TS26, immunohistochemistry) PMID:37480265
- Hmox2: (TS22, RNA in situ) PMID:14681479
- Hmx2: (TS17, RNA in situ) PMID:11091080; (TS21, RNA in situ) PMID:15618518
- Hmx3: (TS19, RNA in situ) PMID:9389661; (TS27, RNA in situ) PMID:15618518; 2 more
- Hnf1b: (TS27, RNA in situ) PMID:15618518; (TS21, RNA in situ) PMID:15618518; 1 more
- Hnf4a: (TS22, RNA in situ) PMID:14681479
- Hnrnpa1 (heterogeneous nuclear ribonucleoprotein A1): (TS21, RNA in situ) PMID:16033648; (TS27, RNA in situ) PMID:16033648
- Hnrnpa3: (TS21, RNA in situ) PMID:16033648; (TS27, RNA in situ) PMID:16033648
- Hnrnpab: (TS21, RNA in situ) PMID:16033648; (TS17, RNA in situ) PMID:20059953; 4 more
- Hnrnpc: (TS21, RNA in situ) PMID:16033648; (TS27, RNA in situ) PMID:16033648
- Hnrnpd: (TS23, RNA in situ) PMID:16602821; (TS21, RNA in situ) PMID:16033648; 1 more
- Hnrnpdl: (TS27, RNA in situ) PMID:16033648; (TS21, RNA in situ) PMID:16033648; 3 more
- Hnrnpf: (TS21, RNA in situ) PMID:16033648
- Hnrnph2 (heterogeneous nuclear ribonucleoprotein H2): (TS27, RNA in situ) PMID:16033648; (TS21, RNA in situ) PMID:16033648
- Hnrnph3: (TS19, RNA in situ) PMID:16602821; (TS23, RNA in situ) PMID:16602821
- Hnrnpk: (TS27, RNA in situ) PMID:16033648; (TS21, RNA in situ) PMID:16033648
- Hnrnpl: (TS27, RNA in situ) PMID:16033648; (TS21, RNA in situ) PMID:16033648
- Hnrnpll: (TS21, RNA in situ) PMID:16033648
- Hnrnpm: (TS21, RNA in situ) PMID:16033648
- Hnrnpr: (TS21, RNA in situ) PMID:16033648; (TS27, RNA in situ) PMID:16033648
- Homer1: (TS19, RNA in situ) PMID:16602821; (TS23, RNA in situ) PMID:16602821; 1 more
- Hopx: (TS19, RNA in situ) PMID:15967424; (TS20, RNA in situ) PMID:15967424; 2 more
- Hoxa1: (TS17, RT-PCR) PMID:12412013
- Hoxa13 (homeobox A13): (TS21, RNA in situ) PMID:15618518
- Hoxa2: (TS22, RNA in situ) PMID:14681479; (TS17, RNA in situ) PMID:11578867; 6 more
- Hoxa3: (TS19, RNA in situ) PMID:19254709; (TS17, RNA in situ) PMID:12676559; 4 more
- Hoxa4: (TS20, RNA in situ) PMID:2576648; (TS20, RNA in situ) PMID:2889208; 1 more
- Hoxa5 (homeobox A5): (TS20, RNA in situ) PMID:2891502; (TS26, RNA in situ) PMID:2891502
- Hoxa7: (TS27, RNA in situ) PMID:15618518; (TS21, RNA in situ) PMID:15618518
- Hoxa9: (TS21, RNA in situ) PMID:15618518; (TS23, RNA in situ) PMID:16602821; 2 more
- Hoxb1: (TS19, immunohistochemistry) PMID:21945624; (TS20, knock-in reporter) PMID:11076756; 11 more
- Hoxb2: (TS17, RNA in situ) PMID:10357893; (TS17, RNA in situ) PMID:7903601; 8 more
- Hoxb3: (TS27, RNA in situ) PMID:15618518; (TS18, RNA in situ) PMID:15618518; 9 more
- Hoxb3os: (TS17, RNA in situ) PMID:20515659
- Hoxb4 (homeobox B4): (TS20, RNA in situ) PMID:2463210; (TS20, RNA in situ) PMID:2566383; 8 more
- Hoxb5: (TS17, RNA in situ) PMID:1685115; (TS20, RNA in situ) PMID:2463210; 10 more
- Hoxb6: (TS20, RNA in situ) PMID:1685115; (TS27, RNA in situ) PMID:15618518; 3 more
- Hoxb7: (TS27, RNA in situ) PMID:15618518; (TS20, RNA in situ) PMID:8096483; 2 more
- Hoxb8 (homeobox B8): (TS20, RNA in situ) PMID:8096483; (TS20, RNA in situ) PMID:1685115; 5 more
- Hoxb9: (TS19, RT-PCR) PMID:24525295
- Hoxc4: (TS20, RNA in situ) PMID:1363091; (TS17, RNA in situ) PMID:1363091
- Hoxc5: (TS19, RNA in situ) PMID:16602821; (TS17, RNA in situ) PMID:15618518; 3 more
- Hoxc8: (TS21, RNA in situ) PMID:15618518
- Hoxd10 (homeobox D10): (TS19, RNA in situ) PMID:19254709
- Hoxd11: (TS21, RNA in situ) PMID:15618518; (TS22, RNA in situ) PMID:14681479
- Hoxd3: (TS27, RNA in situ) PMID:15618518; (TS17, RNA in situ) PMID:15618518; 2 more
- Hoxd4: (TS27, RNA in situ) PMID:15618518; (TS21, RNA in situ) PMID:15618518; 2 more
- Hoxd8: (TS21, RNA in situ) PMID:15618518; (TS20, RNA in situ) PMID:1982431
- Hpgds: (TS22, RNA in situ) PMID:14681479
- Hprt1: (TS23, RNA in situ) PMID:16602821; (TS19, RNA in situ) PMID:16602821; 1 more
- Hs3st1: (TS22, RNA in situ) PMID:14681479
- Hs3st2: (TS22, RNA in situ) PMID:14681479
- Hs3st3a1: (TS22, RNA in situ) PMID:14681479
- Hs3st3b1: (TS22, RNA in situ) PMID:14681479
- Hs3st4: (TS22, RNA in situ) PMID:14681479
- Hs6st1: (TS22, RNA in situ) PMID:14681479
- Hs6st2: (TS22, RNA in situ) PMID:14681479
- Hs6st3 (heparan sulfate 6-O-sulfotransferase 3): (TS22, RNA in situ) PMID:14681479
- Hsd11b1: (TS22, RNA in situ) PMID:14681479
- Hsd11b2: (TS22, RNA in situ) PMID:14681479
- Hsd17b10: (TS22, RNA in situ) PMID:14681479
- Hsd17b12: (TS22, RNA in situ) PMID:14681479
- Hsd17b4: (TS22, RNA in situ) PMID:14681479
- Hsd3b1: (TS22, RNA in situ) PMID:14681479
- Hsd3b4: (TS22, RNA in situ) PMID:14681479
- Hsd3b6: (TS22, RNA in situ) PMID:14681479
- Hsd3b8: (TS22, RNA in situ) PMID:14681479
- Hsd3b9: (TS22, RNA in situ) PMID:14681479
- Hsp90ab1: (TS17, RNA in situ) PMID:20059953; (TS23, RNA in situ) PMID:16602821; 2 more
- Hspa12a: (TS19, RNA in situ) PMID:16602821; (TS23, RNA in situ) PMID:16602821
- Hspa12b: (TS19, RNA in situ) PMID:16602821; (TS23, RNA in situ) PMID:16602821
- Hspa4l: (TS23, RNA in situ) PMID:21267068
- Hspb7: (TS22, RNA in situ) PMID:14681479
- Hspb8: (TS22, RNA in situ) PMID:14681479; (TS19, RNA in situ) PMID:22213583
- Hspg2: (TS17, immunohistochemistry) PMID:12761845
- Htr1a: (TS19, RNA in situ) PMID:16602821; (TS20, RT-PCR) PMID:18499474
- Htr1b: (TS23, RNA in situ) PMID:16602821; (TS19, RNA in situ) PMID:16602821
- Htr1d: (TS19, RNA in situ) PMID:16602821; (TS23, RNA in situ) PMID:16602821
- Htr1f: (TS23, RNA in situ) PMID:16602821; (TS19, RNA in situ) PMID:16602821
- Htr2a: (TS23, RNA in situ) PMID:16602821; (TS21, immunohistochemistry) PMID:16902991

Structure: hindbrain
Identifier: EMAPA:16916
Parent terms: part of brain
Child terms with annotated genes: 4th ventricle (222); metencephalon (6136); myelencephalon (225); medulla oblongata (2893); hindbrain meninges (158); 4th ventricle choroid plexus (333); rhombomere (214); hindbrain roof plate (37); hindbrain roof (21); hindbrain lateral wall (6097); hindbrain floor plate (59); hindbrain vascular element (4); pontomedullary hindbrain (1)
